# ZNF311 (zinc finger protein 311)

Organism: Homo sapiens
Source: ChEA3, GTEx co-expression library
Content: the 300 genes whose expression follows the factor's most closely across GTEx samples

Co-expressed genes (300):
ZMYM1, ZNF572, SLC24A1, GANAB, ZNF300, EVC, ZNF214, EXT2, LAPTM4A, ZNF599, ZNF268, WWC2-AS2, POLI, GPX8, NECTIN3, PRKD1, ANKRD50, MXRA8, DYNC2H1, GOPC, RYK, JRKL, RAB13, SS18, VIRMA,
TRAM2, NID2, USP40, POFUT1, RAI14, ZNF665, CHST14, REST, TCTN3, RBM43, GLT8D1, ERLIN2, FLNB, SPART-AS1, ZNF518A, KDELR1, TRIP6, GLG1, ZZZ3, CCDC14, DCBLD2, WDR35, NUP160, TIGD6, FUBP3,
TMEM267, FER, ZNF19, IFT52, CTTN, SMARCE1, WDR11, CDK13, DTWD1, C8orf48, SUPT3H, DOCK7, MYOF, ZSCAN23, C2CD2L, TTC28, SLC25A21-AS1, FKBP7, EVC2, PIBF1, VGLL3, HFE, GPATCH2, PCDH18, HTR7P1,
ZNF618, CNTLN, TASOR, ZNF578, TXLNA, IRAK1BP1, ZSCAN12, SCAF8, SLC2A10, CAD, TRIM4, ZMYM4, TMEM198B, KIRREL1, SRGAP1, SLC35B3, SENP6, CCDC122, NOTCH2, DPY19L4, FAM114A1, PLOD3, WDR27, SEC31A, TMEM170B,
ERGIC3, FBXW8, LEPROT, GXYLT1, GTF2H1, PRRC1, ACTL6A, ERI2, MTAP, WWC2, TXNRD3, KDELR2, DNAJC13, PCOLCE, XPC, TUBA4A, NBPF3, NT5E, FAM111A-DT, LAMA4, ARFIP1, GSK3A, BNC2-AS1, ZNF624, ELAC1,
AMOTL2, SEPTIN10, OLFML3, IRS1, DNM3OS, LYRM4-AS1, APBB2, ADNP, U2SURP, FRMD6, FAF2, ANXA5, ZNF577, GABPB2, LAMP1, NPHP3, NCBP3, FKBP10, MMP14, ERMARD, LRRC41, AXL, RAB34, MYPOP, IFT70B,
FKTN, KLHL9, EEF1A2, SEC14L1P1, TNPO1, LAMC1, STT3A, RCN1, FKBP9, CEP290, LNCTAM34A, SNX7, PDCD6IP, ICE2, FSTL1, BID, FBN1, ETAA1, COL5A2, DUBR, PABPC5, EHBP1, IFT81, CLN5, TMX3,
POGLUT2, VANGL1, P3H1, UGDH-AS1, AQR, MIPOL1, SMAD5, LAMB1, DNAJC10, IFT74, PIGO, ZC3HAV1L, PCOLCE-AS1, PPIL4, CFAP97, WBP2, UBE2M, LINC02516, LINC01117, HOXC6, CITED2, PLEKHG4, AMMECR1L, PPP1R3F, COL6A3,
PTPN9, ADGRA2, YLPM1, OR7E12P, CD99, CYFIP2, TMEM98, TSPAN4, TMEM248, SNN, LAMA1, RRAGD, SNRNP25, FAM86C2P, SLC30A5, GLT8D2, ULBP3, HEATR1, TPR, FOXD1, VIM, UBE2Z, NFATC4, PTGFR, ZNF22-AS1,
HEMK1, IFT56, SNTB2, LIN7B, ZNF345, ATP6V0C, GORAB, ZMIZ1-AS1, TASOR2, MON2, TIMM17B, EPS8, MIR199A2, TEX261, ACYP2, POFUT2, UGGT2, ZFP62, PARD3B, IGF2BP1, ACIN1, MPZL1, PMS1, UTRN, FPGT,
EDA2R, RAPGEF1, SYDE1, GNG12, TIMP2, INTS14, GABARAPL2, SORBS3, L3HYPDH, TUSC2, TAF2, CREB3L2, TRPM2, NR2F2, ZNF502, TSSC2, TWIST2, PODNL1, SMAD2, ZKSCAN3, ZNF354C, SEC63, SNAI2, AKIRIN2, EHD2,
UTP20, CDC16, RBFOX1, ZNF559, STAU2, PBRM1, LYSMD2, ARHGEF10, CEP162, COPB1, FCF1, CUL4B, RASA1, MAPRE3, TRMT5, SREK1, COL1A2, FAT1, TRAM1, GOLGA5, BTBD7, BMP1, LRIG3, TULP3, CDK15
